Relations of Homo sapiens PUS1 in MSigDB transcription factor motif sets, through Pathway Commons

PUS1 has its expression controlled by ELK1; MAX; MYC.